Transcription factor: ZSCAN4 (zinc finger and SCAN domain containing 4)
Species: Homo sapiens
Database: ChEA3 tissue library, circulatory
Content: genes co-expressed with the factor in samples of this tissue

Co-expressed genes (300):
DUXAP7, SEZ6, RP11-613H2.2, PSPN, EYA1, RND2, DPP6, NLRP8, TEDDM1, CPEB1, RP11-628J14.1, CLEC3A, CEACAM8, OPRK1, AC005086.2, ADAM29, FABP5P3, G6PC2, FGF8, KAT7, SLC17A8, TPM4P1, TCF24, AC013470.8, TBR1,
CACNA1E, LDLRAD1, RP11-401N16.2, KLHDC7A, CICP27, AC091493.1, AC004386.4, NMD3, SENP7, LCMT2, IFNL3P1, LRRC4C, LILRA5, MINAR2, ASIC2, AARS1P1, ABC12-47043100G14.2, ABHD17AP7, AC003958.6, AC004062.2, AC004866.1, AC005040.3, AC005042.1, AC005176.1, AC005176.3,
AC005178.1, AC005626.3, AC005741.2, AC005777.3, AC005794.1, AC006070.12, AC006133.7, AC006328.1, AC006328.9, AC006335.10, AC006390.4, AC006499.9, AC007115.3, AC007322.1, AC007322.3, AC007322.5, AC007742.3, AC007967.2, AC007967.4, AC008622.1, AC008641.1, AC008984.7, AC009161.1, LINC03052, AC009237.6,
AC009477.7, AC009480.4, AC009491.1, AC009892.2, AC009947.5, AC009969.1, AC010086.5, AC010141.1, AC010141.6, AC010141.8, AC010154.2, AC010518.2, AC010518.3, AC011233.2, AC011380.1, AC012005.2, AC012075.1, AC012363.1, AC013410.2, AC013442.1, AC015818.6, AC016734.1, AC018696.4, AC018880.1, AC018902.1,
AC019185.3, AC022210.1, AC023274.4, AC023274.6, AC024082.3, AC026449.1, AC027124.2, AC027124.3, AC053503.2, AC055866.1, AC062016.3, AC063956.1, AC063956.2, AC068287.1, AC069499.1, AC073130.2, AC073464.6, AC078974.2, AC087499.8, AC087651.1, AC090955.5, AC091069.1, AC091304.1, AC092170.1, AC092601.1,
AC092628.3, AC097463.2, AC097499.2, AC098784.1, AC103563.3, AC103563.6, AC104581.1, AC105009.1, AC106901.1, AC112719.1, AC114755.2, AC126407.1, AC127391.3, AC133104.2, AC136616.3, AC137675.1, AC138623.1, AC171558.2, ADAM20P3, AF196972.10, AF228730.5, AF238380.8, AGPAT5P1, AL031601.4, AL049872.1,
AL135842.1, AL138751.1, AL158839.1, AL162426.1, AL356135.1, AL591704.7, AL645922.1, AP000244.11, AP000350.8, AP000567.27, AP000648.3, AP000705.6, AP000859.4, AP001506.1, AP001888.1, AP006294.2, AP1B1P2, APOOP3, ARAFP1, ARAFP2, ARAFP3, ARL2BPP7, ARL2BPP8, ARL5AP1, ATP5MC1P8,
ATP6V0E1P4, B3GNT2P1, BCRP9, BNIP3P31, BOD1P2, BOLA3P1, BPY2DP, BRD9P1, BRK1P2, BRWD1P1, BRWD1P2, BTBD7P2, BTG4P1, BUB1P1, C1QL1P1, CDRT15P5, C2orf69P4, CALML5, CDY12P, CDY13P, CDY14P, CDY15P, CDY17P, CDY19P, CDY1B,
CDY23P, CDY2B, CDY5P, CDY8P, CDY9P, CEND1P1, CFTRP3, CH17-132F21.4, CH17-184J24.2, CH17-184J24.3, CH17-184J24.4, CH17-184J24.5, CH17-212P11.6, CH17-212P11.8, CH17-220P3.1, CH17-220P3.2, CH17-220P3.3, CH17-223I5.1, CH17-223I5.10, CH17-223I5.7, CH17-333M13.2, CH17-60O17.6, CHEK2P3, CHEK2P4, CLUHP2,
COX6CP8, CR753845.1, CR759815.1, CR847794.1, CRIP1P1, CRYGEP, CRYGGP, CST11, CST9LP2, CSTP1, CT45A8, CT45A9, CT476828.1, CT476828.10, CT476828.11, CT476828.12, CT476828.13, CT476828.14, CT476828.15, CT476828.16, CT476828.17, CT476828.18, CT476828.19, CT476828.2, CT476828.22,
CT476828.23, CT476828.24, CT476828.25, CT476828.3, CT476828.4, CT476828.6, CT476828.7, CT476828.8, CT476828.9, CT47A1, CT47A10, CT47A2, CT47A3, CT47A4, CT47A5, CT47A6, CT47A7, CT47A8, CT47A9, CTA-21C21.1, CTA-415G2.2, CTB-47B8.4, CTB-60E11.12, CTB-83J4.3, CTC-233O10.1,
CTC-258N23.3, CTC-281M20.3, CTC-394G3.1, CTC-457E21.4, CTC-457E21.7, CTC-550B14.10, CTC-575C13.3, CTC-661I16.2, CTD-2008P7.7, CTD-2031P19.4, CTD-2054H24.1, CTD-2057D4.2, CTD-2132H18.3, CTD-2132H18.5, CTD-2151A2.2, CTD-2151A2.3, CTD-2151L9.2, CTD-2194M22.1, CTD-2197M16.1, CTD-2267G17.2, CTD-2302A16.2, CTD-2331H12.9, CTD-2335L22.6, CTD-2356P16.6, CTD-2358C21.2
